# anapc5

Organism: Danio rerio
Source: FishEnrichr library WikiPathways 2018
Set type: genes taking part in a curated pathway

Genes (34):
anapc4, anapc7, ap2b1, axin1, axin2, camk2d2, ccne1, cited1, dcp1a, dvl1b, e2f4, eif3i, fosb, fzr1a, kat2b, lef1, mef2aa, ncoa1, nfya, nfybb, nfyc, nup153, pik3r2, prkcg, runx2a,
skia, smad4a, stambpl1, stk11ip, strap, sumo1, tgfb1a, ube2d1b, yap1
